SETBP1 (SET binding protein 1)
Homo sapiens, ChEA3 tissue library, urinary

Content: genes co-expressed with the factor in samples of this tissue

Co-expressed genes (300):
SYNE1, FREM1, UTRN, ITGA9, PRDM11, PARD3B, PDGFRB, PKHD1, SPATA13, COL4A4, BCL2, LRRK2, ARHGEF17, ZNF618, TRIL, ADGRA2, HIF3A, KIF26B, RNF144A, PCDHGA2, DNMT3A, S1PR3, NR2F2, HDAC4, RIMBP2,
PTPRG, BOC, PLXNA4, GTF2IRD2B, MEIS2, FAT4, DCHS1, PDGFRA, MAP3K1, NCOA1, FGFR2, ATRNL1, HMCN1, METTL24, KAT6B, LRCH1, DAAM2, CACNA1C, MAGI2, CDH11, ITGA8, ZNF704, SLIT3, SNX29, SNED1,
ELN, HYDIN, ZEB2, CUX1, RERE, THSD7A, MYO9A, PCM1, HIPK2, TTC28, ANGPT1, CXCL12, PTPRD, ADAMTS15, EBF1, DNAAF9, PDE3A, GAS7, CPAMD8, BACE1, NCAM1, OBSCN, ZNF423, PEG3, TNS2,
FRAS1, GUCY1A1, CPED1, KIDINS220, ITPKB, THSD4, DENND5B, ERBB4, COL21A1, PDZRN3, KANK4, SESN3, PRKD1, CADPS2, GPRASP1, NPAS3, PLCB1, LRP6, TCF21, TSHZ1, DACH1, ADAMTS16, RFX3, SIM1, TNS1,
TSC22D1, FZD4, NEO1, CLCN5, OLFML1, ACACB, PCDH18, MYO15B, ROBO2, PTCH1, IFT88, FRMD4A, GAB1, SMAD7, SEMA6D, HEPH, MOXD1, TRIB2, MEIS1, PELI2, ZBTB46, LIFR, SHROOM3, NTRK2, APBB2,
TCF12, TMTC2, ADD3, DPY19L2, DACH2, EVC, ZNF532, NREP, NBEA, TSPOAP1, KLF12, RARB, DOK6, PLEKHH2, PHF21A, PDS5B, NFATC4, STON1, BRD10, RAPGEF5, PKD2, KLHL14, AFF3, DOC2B, ZNF300P1,
FBXL7, RBPMS, MYH10, MAGEE2, COL27A1, FMOD, BTNL2, TMTC1, EDN3, FZD1, ADAM33, PIK3C2G, FMN1, RGL1, CCN4, KIAA1217, CLMN, ZNF827, RTL5, SYNE2, SPON1, C1QTNF7, CREBBP, SOX5, RNF150,
RCBTB2, KANSL1L, CNTN1, SMOC2, TBCEL, COL25A1, CTTNBP2, SCUBE3, ZNF135, ARHGEF40, CAPN6, CLIP3, SMAD4, FTH1P26, DNAH1, TANC1, FLRT2, GLG1, RORA, POLR3KP1, ALDH1A2, GPC3, COL4A3, MTCL2, ARNT2,
NYNRIN, TMX4, C14orf132, FBLN5, PTPN21, SOS2, PAX8, ADAMTS10, CTDSP2, EMILIN1, WDR86, SSPOP, ZCCHC24, EZH1, CALCOCO1, DPP6, POU3F3, KANK2, SMO, OLFML3, ISLR, ZNF516, NKD1, FMNL3, NR3C2,
IRAG1, MEF2A, LHFPL3, TENM4, NFIA, UNC5C, HERC1, HOXD3, CSRNP3, HOXD4, PDE4D, GARRE1, LPIN2, LDB2, COL16A1, MAML2, WT1, FGL2, CACHD1, PDZD2, ITPR1, MFAP4, PTK7, ARMH4, AFAP1L2,
DOCK1, TNRC6C, TNS3, NAV2, PKDCC, TCF4, CACNA1G, PCDHGA3, EPB41L5, ELFN1, SORCS1, IL17RD, EDNRB, NFASC, IL11RA, ANK3, AC009336.19, HIP1, BMF, NR2F1, C1QTNF3, POLI, FERMT2, RUFY3, SEMA4D,
NEBL, LTBP3, TGFBR3, BNC2, TIA1, LGR4, ROR2, DDR2, SECISBP2L, ZNF354C, MYOCD, ESRRG, ADGRL3, RABGAP1, KBTBD11, CACNA1H, COL14A1, IGF1R, ELOA3P, RP11-183E9.2, NUMA1, AGTR2, ZNF362, LAMB2, ZFP3
